Organism: Danio rerio
Source: Gene Ontology annotations
Aspect: biological process
Evidence codes: IBA biological aspect of ancestor; IEA electronic annotation; IMP mutant phenotype

Genes annotated directly (3):
- cav1 (caveolin 1): acts upstream of or within, IMP PMID:18191225 | involved in, IEA; IBA
- cav4a (caveolin 4a): involved in, IEA
- pacsin2 (protein kinase C and casein kinase substrate in neurons 2): involved in, IEA

GO term: caveola assembly
The aggregation, arrangement and bonding together of a set of components to form a caveola. A caveola is a plasma membrane raft that forms a small pit, depression, or invagination that communicates with the outside of a cell and extends inward, indenting the cytoplasm and the cell membrane.
Identifier: GO:0070836
Synonyms: caveola formation
Parent terms: is a plasma membrane raft assembly
